# Lung V2 (HLCA)-ann Finest level-CD4 T Cells

Organism: Homo sapiens
Source: Enrichr library Azimuth 2023
Set type: marker genes of a cell type
Resource: https://azimuth.hubmapconsortium.org/

Genes (9):
- TRAC (T cell receptor alpha constant)
- CD3D (CD3 delta subunit of T-cell receptor complex)
- CXCR4 (C-X-C motif chemokine receptor 4)
- LTB (lymphotoxin beta)
- IL32 (interleukin 32)
- CD3E (CD3 epsilon subunit of T-cell receptor complex)
- KLRB1 (killer cell lectin like receptor B1)
- CD2 (CD2 molecule)
- IL7R (interleukin 7 receptor)
